Organism: Homo sapiens
Source: Enrichr library Rummagene transcription factors
Set type: gene sets mined from supplementary tables of open-access papers
Resource: https://rummagene.com/

Genes (128):
TSPAN11 FLNA TFPI SPINT1 TAF7 SLC9A1 ATF6B FOSB PRSS3 IGFBP5 OR2T5 FCGR2A ST3GAL3 ITPRIP SNX33 CCL18 MFHAS1 COL6A3 IGFBP4 P4HA2 SERPINB2 TFPI2 FCGR2B ITGB1BP2 ATP9A
LYVE1 FCGR2C OR2T29 ITGA5 DLK1 COL15A1 ABCB1 CSRNP1 IL1B PRSS1 IL4R SLC2A3 CCL3L3 GZMB SLC2A14 OR2T4 CR1 LIF THBS1 RND1 TNNI3 CR1L CRYAB GABRQ GPR3
GRN SIL1 MT1X C3 TOR1AIP2 IL20 KRT6C CD52 DCSTAMP GBP3 CHPF2 TRAPPC3L GFI1B ARHGEF18 PRSS2 KRT6B RLN3 RPN1 IL24 TAC3 CFAP161 CTSV TINAGL1 PRSS3P2 CREB3
CCL3L1 SZT2 STARD8 TIE1 SLC38A12 SERPINB9 TMEM185A SSBP3 GBP2 LRRC4B TXNDC8 KRT6A MT2A OR4D2 CCL3 GML CD55 PTPRF SLC6A8 OR5I1 CTSL TUSC3 STC1 CAVIN1 ITM2B
GPR183 PLAT SEC16A GZMH STRIP1 GBP1 TMEM98 MATN3 SP6 BAMBI REM2 TNXA TNXB CDCP1 SYT6 TM4SF1 NTRK3 SDC3 INHBA GLIPR1 F2R VSIG4 ATP6AP2 AKAP12 PZP
CLPS ITGB3 AXL

Gene set: PMC3607232-mmc3.xlsx-RUNX1 Targets In K562 And SEM-x 1 RUNX1
Study: PMC3607232
